RNA polymerase II CTD heptapeptide repeat phosphatase activity
Danio rerio, Gene Ontology annotations

Catalysis of the reaction: RNA polymerase II large subunit CTD heptapeptide repeat--phospho-L-serine/threonine (consensus YSPTSPS) + H2O = RNA polymerase II large subunit + phosphate.

Identifier: GO:0008420
Synonyms: CTD phosphatase activity; RNA polymerase II carboxy-terminal domain phosphatase activity
Parent terms: is a protein serine/threonine phosphatase activity; is a RNA polymerase II CTD heptapeptide repeat modifying activity
Aspect: molecular function
Evidence codes: IBA biological aspect of ancestor; IEA electronic annotation; ISS sequence or structural similarity

Genes annotated directly (4):
- ctdsp1 (CTD small phosphatase 1): enables, IEA
- rpap2 (RNA polymerase II associated protein 2): enables, IEA; ISS; IBA
- ssu72 (SSU72 homolog, RNA polymerase II CTD phosphatase): enables, IBA; IEA
- ctdsplb (CTD small phosphatase like b): enables, IEA; IBA
